L-cystine L-cysteine-lyase (deaminating) activity
Bos taurus, Gene Ontology annotations

Catalysis of the reaction: L-cystine + H2O = S-sulfanyl-L-cysteine + pyruvate + NH4+.

Identifier: GO:0044540
Parent terms: is a carbon-sulfur lyase activity
Aspect: molecular function
Evidence codes: ISS sequence or structural similarity

Genes annotated directly (1):
- CTH (cystathionine gamma-lyase): enables, ISS
